Gene list: RVT thumb
Species: Homo sapiens
Database: Enrichr library Pfam Domains 2019
Set type: genes whose proteins contain a domain or belong to a family
Resource: https://pfam.xfam.org/

Genes (9):
- ERVK-10 (endogenous retrovirus group K member 10)
- ERVK-11 (endogenous retrovirus group K member 11)
- ERVK-18 (endogenous retrovirus group K member 18)
- ERVK-19 (endogenous retrovirus group K member 19, envelope)
- ERVK-25 (endogenous retrovirus group K member 25)
- ERVK-6 (endogenous retrovirus group K member 6, envelope)
- ERVK-7 (endogenous retrovirus group K member 7)
- ERVK-8 (endogenous retrovirus group K member 8, envelope)
- HERVK_113
